epidermal cell fate specification
Mus musculus, Gene Ontology annotations

The process in which a cell becomes capable of differentiating autonomously into an epidermal cell in an environment that is neutral with respect to the developmental pathway; upon specification, the cell fate can be reversed.

Identifier: GO:0009957
Parent terms: is a cell fate specification; part of epidermal cell differentiation
Aspect: biological process
Evidence codes: IEA electronic annotation; IGI genetic interaction; IMP mutant phenotype; ISO sequence orthology

Genes annotated directly (5):
- Ptch1 (patched 1): acts upstream of or within, IGI with Ptch2 PMID:24492243 | involved in, IEA
- Foxi3 (forkhead box I3): involved in, IMP PMID:26450968
- Rbpj (recombination signal binding protein for immunoglobulin kappa J region): acts upstream of or within, IMP (occurs in epidermis spinous layer; results in specification of keratinocyte) PMID:17079689
- Mir450b (microRNA 450b): acts upstream of or within, ISO PMID:22367714
- Ptch2 (patched 2): acts upstream of or within, IGI with Ptch1 PMID:24492243 | involved in, IEA
